# oxymorphone

Organism: Rattus norvegicus
Source: DrugCentral

Targets (4):
- Sigmar1 (sigma non-opioid intracellular receptor 1): pIC50 10.89; gpcr
- Oprk1 (opioid receptor, kappa 1): pKi 7.02; gpcr
- Oprd1 (opioid receptor, delta 1): pKi 7.09; gpcr
- Oprm1 (opioid receptor, mu 1): pKi 9.01; gpcr
